Organism: Macaca mulatta
Source: Gene Ontology annotations
Aspect: biological process
Evidence codes: IEA electronic annotation

Genes annotated directly: involved in, IEA (9):
- ADAM9 (ADAM metallopeptidase domain 9)
- ARF6 (ADP ribosylation factor 6)
- EPB41L4B (erythrocyte membrane protein band 4.1 like 4B)
- FGF10 (fibroblast growth factor 10)
- FGF7 (fibroblast growth factor 7)
- HBEGF (heparin binding EGF like growth factor)
- MAPRE2 (microtubule associated protein RP/EB family member 2)
- MMP9 (matrix metallopeptidase 9)
- MTOR (mechanistic target of rapamycin kinase)

GO term: positive regulation of keratinocyte migration
Any process that activates or increases the frequency, rate or extent of keratinocyte migration.
Identifier: GO:0051549
Synonyms: up regulation of keratinocyte migration; up-regulation of keratinocyte migration; upregulation of keratinocyte migration
Parent terms: is a positive regulation of epithelial cell migration; is a regulation of keratinocyte migration
Regulates: positively regulates keratinocyte migration
